# Mural cell, Vessel, Glioblastoma

Organism: Homo sapiens
Source: CellMarker 2.0
Tissue: Vessel
Condition: Glioblastoma

Marker genes (3):
- PDGFRB (platelet derived growth factor receptor beta): experiment (PMID 34228647)
- RGS5 (regulator of G protein signaling 5): experiment (PMID 34228647)
- NOTCH3 (notch receptor 3): experiment (PMID 34228647)

Cell Ontology: CL:0008034
Papers: Key molecular alterations in endothelial cells in human glioblastoma uncovered through single-cell RNA sequencing. JCI insight 2021 (PMID 34228647)
